# cellular response to epinephrine stimulus

Organism: Mus musculus
Source: Gene Ontology annotations
Aspect: biological process
Evidence codes: IDA direct assay; IEA electronic annotation; IMP mutant phenotype; ISO sequence orthology

Any process that results in a change in state or activity of a cell (in terms of movement, secretion, enzyme production, gene expression, etc.) as a result of an epinephrine stimulus. Epinephrine is a catecholamine that has the formula C9H13NO3; it is secreted by the adrenal medulla to act as a hormone, and released by certain neurons to act as a neurotransmitter active in the central nervous system.

Genes annotated directly (11):
- Atp2b4 (ATPase, Ca++ transporting, plasma membrane 4): involved in, IEA; ISO
- Kcnq1 (potassium voltage-gated channel, subfamily Q, member 1): involved in, IMP (part of adrenergic receptor signaling pathway) PMID:17597584
- Nos1 (nitric oxide synthase 1, neuronal): involved in, ISO
- Pde4d (phosphodiesterase 4D, cAMP specific): involved in, IMP (occurs in heart) PMID:16213210; ISO
- Adipoq (adiponectin, C1Q and collagen domain containing): involved in, ISO
- Akap6 (A kinase anchor protein 6): involved in, ISO
- Slc9a1 (solute carrier family 9 (sodium/hydrogen exchanger), member 1): involved in, IEA; ISO
- Ryr2 (ryanodine receptor 2, cardiac): involved in, IMP PMID:17872467
- Star (steroidogenic acute regulatory protein): involved in, IEA
- Sirt2 (sirtuin 2): involved in, IDA PMID:19037106
- Pde4b (phosphodiesterase 4B, cAMP specific): involved in, IMP (occurs in regular ventricular cardiac myocyte) PMID:21670503

Identifier: GO:0071872
Synonyms: cellular response to adrenaline stimulus
Parent terms: is a cellular response to chemical stimulus; is a response to epinephrine
